Organism: Homo sapiens
Source: Harmonizome dataset DGIdb Drug Targets 2026
Set type: drug
Association: protein-drug associations by data aggregation and curation
Measurement: association by data aggregation

Genes (7):
- ESR1 (estrogen receptor 1)
- ALOX15B (arachidonate 15-lipoxygenase type B)
- CYP2C9 (cytochrome P450 family 2 subfamily C member 9)
- GMNN (geminin DNA replication inhibitor)
- NFE2L2 (NFE2 like bZIP transcription factor 2)
- CYP3A4 (cytochrome P450 family 3 subfamily A member 4)
- AR (androgen receptor)

Gene list: HEXESTROL
A stilbenoid that has formula C18H22O2. (Chemical Entities of Biological Interest Ontology, CHEBI_31669)
Link: https://dgidb.org/results?searchType=drug&searchTerms=HEXESTROL
